Organism: Homo sapiens
Source: Enrichr library Rare Diseases AutoRIF ARCHS4 Predictions
Set type: genes associated with a disease
Resource: https://amp.pharm.mssm.edu/geneshot/

Genes (200):
ABI3BP, ACTC1, ADAM33, ADAMTS12, ADAMTS2, ADAMTS5, ADAMTSL1, ADGRA2, ALDH1L2, ALPK2, ANTXR1, ANXA2, ANXA5, AOPEP, AQP2, ARSJ, ASB5, ATP2B4, BAG2, BDNF, BNC2, C1orf198, CALD1, CALHM5, CALU,
CAV1, CAV3, CAVIN1, CAVIN4, CCBE1, CCDC80, CD248, CDC42EP3, CDH11, CDH13, CDH15, CEMIP, CFL2, CHRNA1, CKAP4, CLIC4, CLMP, COL11A1, COL12A1, COL16A1, COL1A1, COL3A1, COL5A1, COL5A2, COL6A1,
COL6A2, COL6A3, COL8A1, COPZ2, CREB3L1, CRIM1, CTHRC1, DAB2, DDR2, DIPK1A, DSEL, EFEMP2, EHD2, ELN, EPG5, EPS8, EVC, FAM114A1, FBLN2, FBLN5, FBN1, FERMT2, FGF2, FKBP9, FN1,
FRMD6, FSTL1, GALNT5, GNG12, GPX8, GREM1, HACD1, HEG1, HEYL, HSPB2, HSPB2-C11orf52, HSPB3, IGFBP3, IGFBP6, ISLR, ITGA11, ITGB1, ITGBL1, KANK2, KCNE4, KDELR3, KIRREL1, LAMA2, LAMA4, LAMC1,
LATS2, LAYN, LCLAT1, LIMA1, LMCD1, LMO7, LOX, LOXL1, LOXL2, LRRC17, LTBP1, LTBP2, MAMDC2, MFAP5, MMP2, MRC2, MRGPRF, MSRB3, MXRA8, MYBPH, MYF5, MYL11, MYL9, MYLK, MYMK,
MYOG, N4BP2L2, NAV3, NEK7, NEXN, NGF, NID2, NNMT, NTN4, OSTC, OXTR, P3H1, P4HA2, PALLD, PARVA, PCOLCE, PDCD1LG2, PDGFC, PDGFRB, PHLDB2, PLA2R1, PLOD2, POSTN, PRRX1, PRRX2,
PSG5, PUS7L, PXDN, RAB23, RAB34, RAI14, RBMS3, RCN3, RECK, REXO2, RRAS2, SEC24D, SEPTIN11, SETD7, SGCA, SGCD, SLC12A1, SNX18, SPARC, SRPX2, SSC5D, STC2, TAGLN, TBX15, TEAD1,
THBS1, THBS2, TIMP2, TMEM119, TMEM47, TMTC1, TNFRSF11B, TNNI1, TPM2, TRAM2, TRIM4, TRIM55, TUBB6, TWIST2, TWSG1, UACA, UGCG, UMOD, USP53, VAMP5, VASN, VEGFC, VGLL3, WNT5A, WNT5B

Set: Orofaciodigital syndrome 11
